kinesin complex
Rattus norvegicus, Gene Ontology annotations

Any complex that includes a dimer of molecules from the kinesin superfamily, a group of related proteins that contain an extended region of predicted alpha-helical coiled coil in the main chain that likely produces dimerization. The native complexes of several kinesin family members have also been shown to contain additional peptides, often designated light chains as all of the noncatalytic subunits that are currently known are smaller than the chain that contains the motor unit. Kinesin complexes generally possess a force-generating enzymatic activity, or motor, which converts the free energy of the gamma phosphate bond of ATP into mechanical work.

Identifier: GO:0005871
Parent terms: is a microtubule associated complex
Child terms with annotated genes: plus-end kinesin complex (1); kinesin II complex (3)
Aspect: cellular component
Evidence codes: IBA biological aspect of ancestor; IDA direct assay; IEA electronic annotation; ISO sequence orthology; TAS traceable author statement

Genes annotated directly (13):
- Disc1 (DISC1 scaffold protein): part of, IDA PMID:17202468
- Kif17 (kinesin family member 17): part of, IBA; ISO
- Kif1c (kinesin family member 1C): part of, TAS PMID:9427518; IBA
- Kif5a (kinesin family member 5A): part of, TAS PMID:14600269; IDA PMID:17202468; IBA
- Kifap3 (kinesin-associated protein 3): part of, IEA
- Kifc3 (kinesin family member C3): part of, IEA; ISO
- Klc1 (kinesin light chain 1): part of, IDA PMID:1946431; IEA; ISO
- Klc2 (kinesin light chain 2): part of, IEA; ISO
- Klc3 (kinesin light chain 3): part of, TAS PMID:11319135; IEA
- Klc4 (kinesin light chain 4): part of, IEA
- Ndel1 (nudE neurodevelopment protein 1-like 1): part of, IDA PMID:17202468; IBA
- Pafah1b1 (platelet-activating factor acetylhydrolase 1b, regulatory subunit 1): part of, IDA PMID:17202468
- Ywhae (tyrosine 3-monooxygenase/tryptophan 5-monooxygenase activation protein, epsilon): part of, IDA PMID:17202468

Genes annotated directly: part of, IBA (24):
Kif23, Kif6, Kif21b, Kif18a, Kif5b, Kif20b, Kif2c, Kif21a, Kif15, Nde1, Kif22, Kif3c, Kif19, Kif12, Kifc1, Kif14, Kif1a, Kifc2, Kif2b, Kif2a, Kif27, Kif28, Kif1b, Kif18b

Further genes annotated to more specific terms (3):
Borcs5, Kif3a, Kif3b
